RAPH1
Homo sapiens, miEAA, miRTarBase mature

microRNAs (53):
hsa-let-7a-2-3p, hsa-let-7g-3p, hsa-miR-1251-3p, hsa-miR-1277-5p, hsa-miR-148b-3p, hsa-miR-155-5p, hsa-miR-15a-5p, hsa-miR-15b-5p, hsa-miR-16-5p, hsa-miR-185-5p, hsa-miR-186-5p, hsa-miR-190a-3p, hsa-miR-195-5p, hsa-miR-203a-3p, hsa-miR-208a-5p, hsa-miR-208b-5p, hsa-miR-21-5p, hsa-miR-324-5p, hsa-miR-329-3p, hsa-miR-3613-3p, hsa-miR-362-3p, hsa-miR-374b-5p, hsa-miR-382-5p, hsa-miR-3941, hsa-miR-424-5p,
hsa-miR-432-5p, hsa-miR-4524a-5p, hsa-miR-4524b-5p, hsa-miR-4789-5p, hsa-miR-497-5p, hsa-miR-5011-5p, hsa-miR-503-5p, hsa-miR-507, hsa-miR-545-3p, hsa-miR-548a-3p, hsa-miR-548ac, hsa-miR-548ar-3p, hsa-miR-548az-3p, hsa-miR-548bb-3p, hsa-miR-548d-3p, hsa-miR-548e-3p, hsa-miR-548f-3p, hsa-miR-548h-3p, hsa-miR-548z, hsa-miR-557, hsa-miR-5580-3p, hsa-miR-5582-3p, hsa-miR-603, hsa-miR-646, hsa-miR-6838-5p,
hsa-miR-770-5p, hsa-miR-7705, hsa-miR-8485
